Organism: Homo sapiens
Source: ChEA3 tissue library, muscle
Content: genes co-expressed with the factor in samples of this tissue

Co-expressed genes (300):
SLC25A45 ACSF3 UBAP1L CES3 CLEC16A P2RX5-TAX1BP3 DHODH RBM28 FUT1 ZNF7 PROM2 PTCD1 TRIM66 STAG3L3 HYPK ELMOD3 STAG3L5P NRDE2 STAG3L2 SFXN5 SLA2 RPS6KL1 LAT2 AC007040.11 TTC7B
SLC5A5 CIITA VPS53 ZNF554 MCF2L PSMG4 OTUD7B PLEKHM1P1 ABHD1 CICP27 ACAP1 KLHDC4 USHBP1 CENATAC RSKR GABPB2 CHST12 AFG3L1P RP11-231P20.2 CLK3 UPB1 CASP10 LDLRAD1 HCAR1 OPA3
SLC13A4 ZFYVE26 HYKK BORCS8 PER2 STAG3 C15orf40 ST8SIA5 METTL21A IKZF3 CATSPER2 GOLGA8R TFAP4 ASPA COL28A1 TMEM236 ANKMY1 CECR2 MRPS5 SLC52A1 CCDC88B CAPS BCAS3 YWHAQP5 NCMAP
MPV17L HERC2P9 IBA57 SZT2 SLC35E3 PRDM10 RILPL1 KLHL33 RYR1 ECHDC2 MYO15A BBS5 SMYD4 SH2D3A RP11-568K15.1 TAF8 TRAPPC12 CATSPERG CLN3 GPR37L1 TRPV1 NPLOC4 GADL1 ZNF169 MAS1
OBSCN DNHD1 SLC27A1 POLR2J3 NQO2 CLMN SLC22A20P WDR59 AL354822.1 TRIM41 MTO1 SPDYE16 LINC02210 AP000347.2 TCF23 NFX1 ZBTB25 ACSL6 FGD2 FUT2 HINFP AP003068.18 GTF2IRD1 TPO ASPSCR1
RBM33 MSANTD1 CFLAR ZBTB40 KCNB1 SSTR2 MYO18A MARVELD3 ASB18 KLF8 CA6 PARP6 TCEANC2 TMC4 AC024560.3 NOM1 DAPK2 ALS2CL SPN DRC3 TACC2 MAPKAPK5 MAVS PPIP5K1 RIC3
DDX19A SPIB ZNF26 MED9 SEC14L3 WDR97 MLANA MYORG EHMT1 CCL22 C2CD3 SPRYD4 ZNF445 LAX1 PLPP2 ZNF662 RP1L1 GPLD1 SLC37A2 DIPK2B FBXO48 ZXDC TNRC6C TUBGCP4 ZZEF1
ACTR3B ZFAT FAM193A RPS6KA5 CROCCP3 ZC3H12D CASTOR2 SCN4A NOS1 SPDYE10 SCAND2P ZNF70 IKBKB INO80C BX004987.1 CA5A AVIL CYP3A5 RP11-551L14.4 FYB2 ZBTB16 PCNT DMAC2L CDH23 AKR1B15
ZNF774 AC136289.1 SGSM1 TOGARAM2 CYP1A2 SNX29P2 CDK5RAP2 PINLYP L3MBTL1 RP11-307A17.2 P2RY8 ZNF383 MTND4P30 PILRB STARD8 INPP5B PLEKHD1 CARINH NOTCH4 RP11-111M22.2 ITK HLA-DQA1 ARID1B PNPLA7 RP11-386I23.1
NSUN4 RP11-1023L17.2 CYTH1 SRARP ZNF366 TMEM120B F2RL3 RP5-1198O20.5 ZNF506 PKD1L2 AL354828.1 KIR3DX1 C2orf92 RSPH10B2 ZNF273 PEX26 ZNF891 ZNF793 KIAA1217 RPAP2 SLC27A5 KIF6 DGKD SFSWAP CLIP1
HP SECISBP2 L2HGDH ETFB ATP9B SCLY NOPCHAP1 RASEF SCART1 MTG2 FLCN TRMT44 OR7D2 DRC8 WNT9B FBXW10 ESR2 ATXN3 STIMATE-MUSTN1 CARD8 KCNC4 GANC GTF2IRD2B GTF2IP20 GFOD2
SLC36A2 GRM6 GSTO2 ABCC9 MLXIP RAPGEF3 ZNF527 NEDD4 AP5S1 PLA2G4C CYB5R5 KMT2D KRT42P RP11-58E21.1 PXMP4 RUBCN RP11-805L22.2 XPNPEP3 TMEM184A PPARGC1B RPTOR HSPBAP1 MAPT BCL2L14 BCL6

Transcription factor: PRDM15 (PR/SET domain 15)
